Organism: Homo sapiens
Source: Harmonizome dataset GeneRIF Biological Term Annotations
Set type: biological term
Association: gene-biological term associations from literature-supported statements describing functions of genes
Measurement: association by literature curation

Genes (113):
ACE, ADORA2A, ADRA1A, ADRB1, ADRB2, AGTR1, AGTR2, AHSG, AKR1C3, ANGPT1, ANXA5, APOE, AQP2, ATP2A2, BAX, BDNF, BLVRA, CASQ2, CCL18, CCL5, CCR5, CD44, CD86, CDKN1A, CLASP1,
CLASP2, COMT, CRP, CRY2, CTLA4, CX3CL1, CX3CR1, CXCR3, CYP2C9, CYP3A5, DBH, DPYD, ESR1, F7, FAS, FASLG, FCGR2A, FCGR3B, FGL2, FKBP5, GJA5, GNB3, GZMB, HBB, HLA-A,
HLA-DRA, HLA-DRB1, HMOX1, HTR2A, IFNG, IL10, IL13, IL2, IL2RB, ITGA2B, ITGAM, ITGB2, ITGB3, IVD, KCNH2, KCNQ1, KYAT3, LGI1, MAPK1, MAPK14, MAPK3, MBL2, MCL1, MPO, MT-ATP6,
MT-ATP8, MT-ND3, MT-ND5, MT-TK, MT-TL1, MUC5AC, MVK, NLRP3, NOS2, NOS3, NR5A1, PGF, PRF1, PTGDS, RBP4, RGS2, RYR2, S100B, SCN5A, SERPINE1, SFTPB, SFTPC, SLC19A3, SLC25A19, SLC6A3,
SLC6A4, SNCA, SOAT1, SP1, TGFB1, TLR1, TLR4, TNF, TNFRSF1A, TNFRSF8, TXNIP, VDR, VKORC1

Gene set: episodes
